# voltage-gated potassium channel activity involved in ventricular cardiac muscle cell action potential repolarization

Organism: Bos taurus
Source: Gene Ontology annotations
Aspect: molecular function
Evidence codes: IEA electronic annotation

Enables the transmembrane transfer of a potassium ion by a voltage-gated channel through the plasma membrane of a ventricular cardiomyocyte contributing to the repolarization phase of an action potential. A voltage-gated channel is a channel whose open state is dependent on the voltage across the membrane in which it is embedded.

Genes annotated directly (3):
- KCNH2 (potassium voltage-gated channel subfamily H member 2): enables, IEA
- KCNQ1 (potassium voltage-gated channel subfamily Q member 1): enables, IEA
- SCN2B (sodium voltage-gated channel beta subunit 2): enables, IEA

Identifier: GO:1902282
Synonyms: voltage-dependent potassium channel activity involved in ventricular cardiac muscle cell action potential; voltage-gated potassium ion channel activity involved in ventricular cardiac muscle cell action potential; voltage-sensitive potassium channel involved in ventricular cardiac muscle cell action potential
Parent terms: is a voltage-gated potassium channel activity involved in cardiac muscle cell action potential repolarization
